Variola virus hypothetical protein (gene: B23R)
Homo sapiens, Enrichr library Virus-Host PPI P-HIPSTer 2020

Set type: human proteins that interact, or are predicted to interact, with a virus or viral protein
Resource: http://phipster.org/

Genes (9):
- GRB2 (growth factor receptor bound protein 2)
- HSPA8 (heat shock protein family A (Hsp70) member 8)
- PLS3 (plastin 3)
- RB1 (RB transcriptional corepressor 1)
- RBL2 (RB transcriptional corepressor like 2)
- SRC (SRC proto-oncogene, non-receptor tyrosine kinase)
- STAT1 (signal transducer and activator of transcription 1)
- STAT3 (signal transducer and activator of transcription 3)
- VARS1 (valyl-tRNA synthetase 1)
